# Early onset of sexual maturation

Organism: Homo sapiens
Source: Human Phenotype Ontology gene annotations

An early onset of puberty, in this case early does not refer to precocious.

Genes with this phenotype in their diseases (2):
- ELN (elastin): Williams-Beuren syndrome (OMIM:194050, 50%)
- MLXIPL (MLX interacting protein like): Williams-Beuren syndrome (OMIM:194050, 50%)

Further genes annotated to more specific terms (186):
HYMAI, HSD3B2, RTL1, TSC1, SCN1A, PIGT, PLCB1, MSL3, ZNF526, EHMT1, TXNRD2, RHOBTB2, HERC2, SLC32A1, KDM6B, CDON, LRP5, KCNT1, PIGF, TNFSF4, CTBP1, KCNA1, GTF2I, DMXL2, KRAS,
BAZ1B, CRIPTO, CACNA1E, SLC12A5, SNRPN, KMT2D, CYP11B1, PNKP, CTSH, PDE11A, SHH, MKRN3-AS1, PAPSS2, AIP, RAI1, FKBP6, DLL1, SMAD4, KCNQ2, RAF1, GNAO1, ASXL3, RFC2, STK11, MIA3,
INSR, TFE3, LHCGR, PIGP, TBC1D24, FBXO22, PIGQ, MAGEL2, FLI1, DYRK1A, PIGA, ALMS1, TANGO2, LMNA, NR0B1, DISP1, IFNG, CLIP2, MAB21L2, NPAP1, CYP17A1, METTL27, FGFRL1, GLI2, GAS1,
TGIF1, VPS37D, GRIN1, USP7, DDX3X, DNAJC30, LETM1, MRAP, MOG, MMP2, GTF2IRD1, NDN, SNHG14, FGF8, EIF5A, KMT2B, GRB10, HSD11B1, MEG3, TP63, FREM1, EPG5, NSD2, SIM1, MKRN3,
STAR, STIL, KISS1R, GRIA1, GNAS, LIMK1, BRAF, NCF1, ZNF365, CPLX1, GRM7, MMP14, TSC2, PLAAT3, ITPR1, PLAGL1, PCNT, GTF2IRD2, H4C5, EXT2, KDM6A, SOX5, HNRNPR, PPP2R5C, H6PD,
NF1, PWAR1, PRKAR1A, TMEM270, GLI3, STX1A, TNRC6B, KMT2C, SLC35A2, NNT, CYP19A1, DHCR7, SOX6, SCN2A, AMOTL1, CASK, EP300, NFIX, HLA-DRB1, NRAS, SIK1, FEM1B, WHCR, SPEN, CREBBP,
PTCH1, BUD23, ALK, PWRN1, MC2R, ZEB2, HLA-DQB1, TRIM8, ARX, SNORD116-1, FOXH1, SCN1B, KDM2B, SLC25A22, RAB23, SNORD115-1, NEUROD2, NR3C1, HCRT, DLK1, CDKL5, TBL2, OCA2, CNTNAP2, HRAS,
SRCAP, NODAL, SIX3, LGI1, TONSL, MEN1, ZIC2, EIF4H, IQSEC2, TAF4, P2RY11

Identifier: HP:0100000
Parent terms: is a Puberty and gonadal disorders
Child terms with annotated genes: Precocious puberty (183); Premature adrenarche (15)
